Gene list: 500 genes down-regulated by SARS-CoV-2 in human Calu3 cells at 24h from GSE148729 polyA
Species: Homo sapiens
Database: Enrichr library COVID-19 Related Gene Sets 2021
Study: GSE148729
Set type: gene sets from coronavirus studies: infection signatures, host interactors and screen hits
Resource: https://maayanlab.cloud/covid19/

Genes (498):
PSRC1, DSEL, MBNL3, TCN1, UCP2, GCSH, LSS, TPM4, SC5D, ADRA2A, FRAS1, RACGAP1, RASAL1, NPC2, SLC12A2, MXD4, PTPRF, APPL2, CXXC5, HSDL2, AURKA, KCNMB4, FDPS, PIK3IP1, ACTR2,
SPP1, NDRG3, DSTN, LASP1, KIF4A, FADS2, EVPL, GNG12, CELSR1, GOLIM4, GM2A, CBX7, MAZ, IDH2, KCNQ3, TPM1, PIF1, IFT122, PRR11, ANXA9, TOMM20, PDCD4, NUSAP1, CD99L2, TMT1B,
HNRNPUL2, HACL2, VKORC1, ACSM3, DNAJC22, GNPAT, AKR1B10, SDC1, CCNB2, TSPAN8, SORT1, MAGED1, DNM1, ROGDI, PLK1, ACACA, CPD, PTPRS, RAB4A, GALNT12, UGT1A10, OLFM4, TBCD, ANXA2, ITGB6,
CARHSP1, SLC16A5, MCM6, TAGLN2, PBXIP1, PTPRU, PAM, MPC2, ODAM, MDH1, COX16, CYFIP2, HADHB, RAB40B, MSMO1, SLC44A3, SMC2, VAV3, CIT, BRI3BP, FAM168B, KIF23, LSM7, FASN, VOPP1,
CSN3, HMGCR, ATP9A, PTMS, LMO4, CTSH, CCDC34, BNIP3L, ASPM, CAV2, CENPF, NIPSNAP1, CYP27A1, PROM2, LYZ, BICC1, ROS1, NCAPG, MAN2A1, ALDH3B1, ACSS2, PTTG1IP, CTSV, MAOB, RNPEP,
DPYSL2, LTBP3, TMEM237, AIF1L, CEP70, SCP2, MMAB, UPK1B, TMEM230, SCNN1A, TNFSF12-TNFSF13, ITM2A, SLC3A1, ACAA2, CAPS, MEGF8, WBP1, SGO2, CMTM4, PCYOX1, CD46, MAPK3, CA9, PCSK9, DTYMK,
SMARCA2, POLD2, TBC1D9, AKR1C3, ROR1, DNAH5, TRIOBP, PSMD10, TGFBI, MGLL, EPHX1, MLEC, DPYSL3, SMARCC1, CTSD, MGAM2, CNTNAP3B, SLC44A4, SERPINA3, NT5DC2, ABCA3, PALMD, COX11, CYP24A1, ARL3,
PCYT2, ANO10, TRHDE, NIPAL3, TMBIM6, ACAT2, PERP, IQGAP3, SLC25A23, GNS, SERPINA5, AP2M1, TBC1D5, ACP6, PRKDC, CHD3, REEP6, DAG1, IMPA2, CFI, STAU2, RBL2, SYT12, FZD2, EMP2,
IARS2, PRDX3, PARPBP, TM4SF4, PDK1, VAT1, AHNAK, UBE2E3, TRAM1, TSPAN6, CYS1, APPL1, SERPINA4, KIF12, GPR160, RNF128, TNNC1, CLDN10, PHKB, OAT, HACD2, EEF1A2, KIAA0930, EEF1G, PTTG1,
VANGL1, SNCA, KCTD12, AHNAK2, NEK2, VTCN1, ABCC4, STEAP4, ABCB1, LAPTM4B, PGAP3, TOP2A, ASAH1, BIRC5, SYNGR1, CHMP3, PRKCA, SPAG16, BLTP2, ATP11A, GPR107, MBOAT2, HSD17B8, EIF3L, KIF20A,
TMEM256, ARHGAP11A, GTSE1, CTXN1, PPP3CA, ITGB1, FAABTP, HMGB3, PTPRB, SLC25A1, VEPH1, DHCR7, GPSM2, HOMER2, KRT10, PGRMC1, MAN1A2, MNS1, HACD3, TBL1X, PXMP4, TFRC, ERMP1, AK4, EID1,
NEB, VMA22, DHFR, STK32A, GSTM3, PGK1, KIF1C, PPM1L, HMGCS1, NOTCH3, TMT1A, SUMF1, EFCAB11, FAM168A, SEMA3E, CMTM6, LMNB1, PRKAR2A, SAMD13, DLGAP5, STMN1, MOB3B, FADS1, EBP, CTNND2,
ABHD2, ARL6IP5, NDC1, ITGAV, ATRAID, HTATSF1, ALCAM, CBX5, VIM, REPS2, SUN2, PSAP, KPNA2, CCNB1, XRCC5, BCAS1, LRP1, GGT1, OXCT1, LRRC20, UGT2B7, ECH1, MVD, FAM149A, FAM162A,
ERGIC1, HGSNAT, ITGB4, SREBF2, SLC26A2, ACSF2, BUB1B, CRYZ, CKLF, NEK6, SCD, SEMA4G, FGFR3, NNT, DSC3, CACNA1D, PDGFD, PDE5A, INSIG1, TRPV4, CDKN3, RPLP0, MYO1D, RTN3, PLXND1,
PMEPA1, CAV1, ADH5, CFTR, TNNT1, PITPNM3, ALDH7A1, ATP1A1, C5, PYGL, CAPN5, TPGS2, TM7SF2, GPC4, PLEKHB1, NDUFA2, CD24, FARSB, TPX2, SAPCD2, HS2ST1, IDH1, COA3, CHP1, GALNT10,
CENPI, FARP1, DCAF11, TTYH3, MYH10, PAPSS1, NUF2, SPC25, UNC119B, CDCA7, ABCA2, ERLIN2, NUDT3, VWA1, DARS2, ANXA4, TLR5, SSH3, ETFB, SVIP, NDRG1, TGOLN2, PLCE1, MPP7, ANXA11,
DEPDC1, CHST9, CYP51A1, NCAM1, TCEA2, THRA, CAT, NPC1L1, ESYT1, CACNG4, ANXA13, CDCA3, SUCLG2, SLC39A10, DBI, TPD52L1, EEF1A1, SEPHS1, RARRES1, GJB1, RPL3, ANP32E, G6PD, NBEA, CDC20,
GLO1, NCAPD2, HCFC1R1, FAM20B, FDFT1, GALNT1, HMMR, CDK14, KCNC4, TMEM59, TIPE1, DYNC2H1, MXD3, IDI1, LDHA, DNAAF3, UROD, PRKACA, MAGT1, HNMT, SRD5A3, CEP55, ITGB5, ARHGAP33, HMGB1,
VGLL1, VILL, MSI2, SH3YL1, CD63, TTC3, HADH, CTDSPL, PRKACB, PAPSS2, LANCL1, MATN2, MALL, SYT16, PPT1, WNK2, ARSD, SRI, SQLE, MYO1C, TSN, PIGN, CRIP2, MMP7, SERINC5,
TOP2B, SAMD1, IGF1R, SPOCK2, FGFR4, SPNS2, MYLK, AHCY, UBE2C, DHCR24, TGFB2, SDK1, SORBS2, MEGF6, PLS1, SH3BGRL2, KLK6, PFKFB3, COX20, CBX6, LGALS4, TMEM106C, TUBA1A
